Set: EED 16625203 ChIP-ChIP MESCs Mouse
Species: Mus musculus
Database: Enrichr library ChEA 2022
Study: PMID:16625203
Set type: target genes near binding peaks of a transcription factor in ChIP experiments
Resource: https://maayanlab.cloud/chea3/

Genes (628):
Neto1 Hoxb1 Lrp8 Adcy8 Rspo1 Ucn Grik1 Cbln4 Pax2 Cntfr Cxcl5 Nkx6-1 Ccr9 Hspa1b Kcna6 Pax1 Kazald1 Lmbrd1 Olig2 Gpr50 Ccbe1 Kcnf1 Ppm1l Atf3 Neurog2
Cyp26a1 Grid2ip Atoh8 Gria2 Thbd Tbx5 Ramp2 Myod1 Arhgap20 Pou3f2 Bcl2l11 Bmp7 Lhx6 Hoxb3 Crabp1 Cdh8 Ush1g Ptgis Foxd4 Pax9 Tal1 Pcsk9 Ascl1 Fzd1 Negr1
Sox18 Bcl11a Insl5 Neurog1 Ptprt Egr3 Il15ra Hoxa13 Tpm1 Pfdn4 Card10 Cacna1e Zfp30 Fgf5 Cebpa Gatm Bmp6 Mmp9 Htr6 Barhl1 Sox7 Cnih3 Elovl4 St6galnac5 Hmx1
Hsf4 Hey2 Kcna1 Mab21l2 Gpr6 Spsb4 Gadd45g Nmnat2 Mafa Gpr150 Plxnc1 Slc16a2 Srd5a2 Gpr149 Gfra1 Hoxa5 Slc16a12 Nrn1 Flt1 Gabra1 Cdh13 Adamts2 Cbx8 Npnt Chrd
Kcnn2 Uncx Ntrk3 Igf2 Nkx2-3 Fgf3 Alx3 Dpp10 Cdkn1c Hoxa6 Wnt5a Dlk1 Wnt2b Hoxb6 Grin2a Vax1 Cav1 Cyp27b1 Cdkn2c Fstl4 Mab21l1 Slitrk4 Ccnd2 Gdf6 Scarf2
Astn2 Lyzl4 Prkag2 Cnksr2 Prodh Cdh2 Ch25h Grik2 Shc3 Trhde Nkx2-5 Pcdhga10 Cldn23 Col4a1 Ryr2 Rtn4rl2 Phldb1 Nefh Dach1 Fgf8 Trpc5 Ptpru Zfpm2 Eomes Loxl1
Rab20 Fzd2 Metrnl Ihh Slco2a1 Fev Cxxc4 Ntrk2 Gpc2 Abhd3 Rrs1 Hapln4 Hoxb8 Sema6a Gfra2 Podxl2 Six2 Nxn Sez6 P2ry1 Cacng4 Onecut1 Cryba2 Lrba Cry1
Hoxb7 Hoxd10 Camkk1 Hoxb2 Sema5b Col27a1 Otx1 Hoxa4 Kcnc4 Pcdhgc5 Bach2 Pcdhga8 Hspa1l Ntn1 Nrp2 Nhlh2 Kcnk12 Bcan Kcna2 Bmp3 Fhl2 Serpine2 Mrc2 Asb3 Efna5
Isl2 Lrrc4 Cnr1 U2af1l4 Osr2 Pcdh18 Daam2 B3gat2 Gata5 Evx2 Cpne7 Cited1 Hs3st1 Gata6 Dmrta2 Hes5 Nr2e1 Lrrtm1 Six6 Comp Foxe1 Neurod2 Wnt16 Hoxd13 Kcna3
Arg2 Socs5 Chst8 Gna14 Chst11 Gdf10 Abcf2 Eif4g3 Nfatc1 Pitx1 Ovol1 Onecut3 Pde3a Map3k5 Pcdhgb5 Adra2b Foxf2 Spock3 Dusp7 Pkp1 Six3 Adh7 Cd14 Epas1 Eef1a2
Kif1a Bmper Ntm Ephb1 Hmga2 Foxd1 Dlx1 Pcdh10 Rem1 Pax6 Nfic Ctdspl Epb41l4b Pthlh Camk1d Hic1 Igfbp5 Atoh1 Coch Fras1 St8sia2 Egr4 Lhx8 Gab1 Cckbr
Plxna4 Adamts8 Marveld3 Nog Tbx4 Fgfr3 Nkx2-4 Msx1 Cbx4 Oxt Pax7 Rasgrf2 Adrb1 Smu1 Vgll2 Fbn2 Smarca2 Ebf4 Tcf21 Dlx2 Gdf7 Tmprss11b Lhx5 Hoxc5 Htr7
Irx1 Flt3 Stxbp6 Magoh Srms Unc5d Tdrd6 Ntrk1 Irf2 Cxcr4 Tbx20 Sox3 Kcnd2 Sema6d Wnt9b Msx2 Npas2 Shox2 Hoxa2 Cyp24a1 Pou3f3 Tnxb Pcdhga3 Slc22a4 Hoxa10
Tbx2 Pax8 Lrfn5 Irx5 Nebl Gnal Dmrt2 Emilin2 Foxc1 Hoxc4 Atp7b Hoxb4 Akt1s1 Irs4 Cxcl16 Twist2 En2 Insm1 Prdm8 Hoxc6 Hpcal4 Nptx1 Dbx1 Flt4 Gabra5
Ebf3 Sfrp5 Adra1d Prima1 Col15a1 Efnb2 Boc Colec12 Rgs10 Nags Flrt2 Col12a1 Pcdhb1 Bmp4 Ghsr Grp Grm7 Lmx1a Pcsk1 Olig3 Ltbp2 Gcgr Epha3 Ppp1r14c Dmrta1
Abca5 Pcdhga12 Kcnj6 Dkk1 Nol4 Pou3f4 Lrat Hes7 Vipr1 Nrp1 Irf5 Alx4 Zar1 Asb13 Tacr1 Wt1 Lef1 Snap91 Tlx1 Hoxa3 Pcdhgc3 Ar Neurog3 Svep1 Vax2
Hoxc12 Mixl1 Dkk2 Hs3st3b1 Tbc1d17 Wnt1 Fbxl3 Pcdhgb7 Cdh22 Agbl2 Unc5b Bcas2 Chst7 Pcdhgb6 Kcnip4 Ppm1e Spon1 Col4a2 Rgs20 St8sia3 Hoxc9 Lrrn1 Pcdhga11 Barx2 Osmr
Hoxb13 Tmeff2 Sphk2 Zic4 Tbx18 Dio3 Sim1 Setd7 Cbln2 Rax Sdk2 Sema3d Osr1 Nkd1 Cxcl12 Corin Htr1a Phlda2 Mafb Stag3 Irx2 Dll1 Frzb En1 Creb1
Caln1 Bsx Gata3 Zic1 Rgl3 Zfpm1 Gata4 Paqr9 Grid1 Foxb2 Wnt3a Tuft1 Vwa2 Chst2 Htr1b Rgs17 Slc7a10 Lhx2 Lpl Irx3 Pitx3 Cdc50b Zc3hav1 Ube2j1 Slit2
Slc32a1 Pou4f3 Enpp1 Psenen Six1 Tlx3 Hoxd11 Cdkn2a Hoxc10 Fli1 Ptx3 Adra1a Phox2b Foxl2 Sox21 Ust Avpr1a Ier5 Adcyap1r1 Tbx15 Hspa1a Znrf4 Ocln Cntnap1 Tox
Pcdh8 Traf5 Tigd5 Helt Sncb Sidt1 Gjc1 Nr2f2 Tgfb2 Sstr4 Col19a1 Tbr1 Kcnq3 Dll4 Epha5 Rasgrf1 Adm Hoxa11 Rnf150 Col2a1 Dgat2 Rasd1 Ptger3 Reln Dmrt3
Cldn3 Wnt3 Syt6 Kirrel3 Rtn4rl1 Ebf1 Gstm5 Foxp2 Otp Tnfrsf11a Gbx2 Ppfia2 Gsc Foxq1 Jph1 Pcdhgc4 Ptger4 Hs6st3 Nkx2-2 Crhr1 St8sia4 Onecut2 Egfr Hsd17b1 Tmprss2
Slc25a21 Gnao1 Slc30a3 Gad2 Pcdh1 Vsx1 Sez6l Hoxa1 Pax3 Tiam2 Ebf2 Efhd1 Pou4f2 Kcnma1 Fgfr2 Adamts1 Adamts5 Nfix Id3 Matn4 Bcl6b Pmp22 Wnt7a Cdx2 Tacstd2 Ntf3
Cyp1b1 Dlx3 Foxc2 Unc5c Bmp8a Tgfbr2 Pcdh7 Hoxd9 Pcdhga9 Nkd2 Hrh3 Smarcd3 Scube1 Gdnf Myc Nefl Dcdc2a Tesc Dpf3 Podxl Shh Sox9 St8sia5 Calca Fbn1
Emilin3 Meis1 Nt5e Barx1 Insm2 Jun Slitrk3 Aldh1a2 Ptpro Pdgfra Hand1 Sstr1 Cdh11 Evx1 Thpo Cdk5r2 Fgf9 Cdh4 Cldn2 Clstn1 Pcdha3 Gdpd5 Kcnk13 Slc17a6 Prss12
Entpd2 Meox2
